Organism: Pseudomonas aeruginosa PAO1
Source: Gene Ontology annotations
Aspect: biological process
Evidence codes: IEA electronic annotation

Genes annotated directly (2):
- fhp (flavohemoprotein): involved in, IEA
- PA1673 (bacteriohemerythrin): involved in, IEA

GO term: oxygen transport
The directed movement of oxygen (O2) into, out of or within a cell, or between cells, by means of some agent such as a transporter or pore.
Identifier: GO:0015671
Parent terms: is a gas transport
